Gene list: PMC4002480-pone.0095987.s002.xlsx-NOER E2 Regulated Genes-Down Regulated With Estrogen
Species: Homo sapiens
Database: Enrichr library Rummagene signatures
Study: PMC4002480
Set type: gene sets mined from supplementary tables of open-access papers
Resource: https://rummagene.com/

Labelled down (1591):
GSS, NRG1, INCENP, ZNF91, ENAM, MALT1, TADA3, SFI1, LSM14B, SAP30, TLNRD1, MTMR11, KANSL2, PNP, CTAGE6, RTL8C, RUNX2, HGS, LRRC4C, FBXW7, PCDH18, SLC4A3, HEMK2, FAM120C, DXO,
COL1A2, AKR1A1, GNAS, SH3BGRL2, ADAMTS2, PTGES2, POMGNT2, TBC1D25, ZNF274, H2AC8, ZBTB39, RECQL5, CYTH2, NABP1, L1CAM, MACF1, ISOC2, SLC39A13, DDIT3, GPN2, LDLRAD4, WDR24, TAB1, BRD10, MED12,
UBE2C, HSPBP1, FEM1B, DCUN1D3, FOXG1, EVA1A, ZNF735, BYSL, SHOX2, CCDC22, HINFP, CACNB1, BRPF3, HECA, INPP5D, DSEL, CYP4F2, AP4M1, CCNG2, FILIP1, TAF10, DEDD2, CCL2, NEDD1, ARMCX1,
JAG1, PCLO, MSC, FURIN, JMJD1C, FRMD6, CHID1, SOCS6, CEBPD, ATP10D, SRGAP2, PDE4DIP, TUBG2, FAM110B, SCAND1, PPRC1, NDST2, TUBG1, GAA, TYRO3, GBP3, FHL3, ZNF595, RELA, HTR1D,
ITPRID2, ZNF280C, FAM76A, CMTR2, BARD1, XRCC1, AKT1S1, ANKRD52, HDAC9, B3GALT2, TRAFD1, PFKL, RAP2B, VASP, SMURF1, RHOG, RSBN1L, DNAJB4, SNUPN, SLAIN2, CYB561D1, RCL1, CALCOCO1, ZFYVE19, TOR2A,
NIT1, ZDBF2, PIN1, MMP19, ZBED5, AFTPH, CIAO2B, CSTF1, CYB561A3, AARS2, COL6A1, NOP53, RUNDC1, DOP1A, SGTB, ZFP82, GPR176, ZNF160, APBB3, FGF1, CCDC181, POLD1, GRK6, H2AC4, CTTNBP2NL,
GTF2B, KDM3A, NAGLU, CBR1, MFHAS1, VCAM1, MEPCE, E2F8, INO80D, LRIF1, STRN4, TRPV2, GDNF, ERAL1, TMEM39B, FST, DUS3L, APEH, P3H1, UCK1, PTGS2, HOXB2, MAD1L1, BRPF1, AIP,
ECH1, MACIR, PRX, CSNK1G2, TMX4, ZFAND5, PPP2R5B, SSTR1, RND3, OXLD1, HMGCR, IPMK, SLC37A4, PC, ACVR1B, LYPD1, RIMKLB, KAT2A, VPS37C, DUS1L, CD200, GEMIN4, CBLB, FGFR1OP2, LIG3,
SLC19A1, RNF146, ZFP64, RPL13, OVCA2, TTLL4, GORAB, DPM3, EXPH5, DMWD, SUOX, NAA38, WNK4, CPT2, IPO4, SLC25A10, ADGRA2, GTPBP6, PHF23, ABHD16B, GSTZ1, ARL4A, PIGO, SHOC2, FKBP2,
CHMP6, CNOT12, ABHD17B, PICK1, FOXN2, FXYD5, CCNL1, CTC1, OBSL1, IER2, RNASEH2A, DUSP11, CUTA, ATXN7, MOSPD2, POLG, RASGEF1B, KDM6B, GPAA1, AP5Z1, RNF182, THSD1, PTHLH, RNF26, MRM1,
WDR83, MIER2, PYGO2, AKAP17A, THUMPD2, TAF6L, ZBTB11, ACVR2A, ASB1, ARHGEF1, ETV5, FXR2, WDR4, E2F3, LARP6, ADM, GTF3C5, EEF1D, TNFAIP6, NFYC, ZNF561, DUSP6, RGS2, FBXO11, LHX9,
CDAN1, FDXR, POLD2, CDKN2A, NFATC4, NME2P1, DDRGK1, COL6A2, SCAP, GAS1, TBCD, UBASH3B, CDH6, ZNF665, NFKBIL1, INTS6, RGS4, LRIG3, ZDHHC12, THTPA, CCDC8, NPAS1, MIER1, YJU2, FARSA,
COQ4, FBXL14, CDC14A, LPAR6, PGBD1, CORO1B, BRD4, PCBP4, GCSAM, ZNF182, KIAA1217, TIGD5, IQCC, PARVB, TICRR, FBLN2, NLK, DUSP16, BAG2, ZNF689, AKAP17BP, ZNF319, DDX3X, TMEM161A, TRAF2,
ZNF852, ROBO3, GTF2H4, RCAN1, SAC3D1, PABPC4L, SPACA6, BHLHE22, POGZ, AMACR, VAC14, ZNF608, PLPP4, ZNF107, HAS2, PDCD7, ZNF512B, ZSWIM8, CAVIN2, CDC37L1, UGCG, ABHD14B, MPP7, POM121B, ZNF729,
MAU2, YJU2B, MZF1, TUBGCP2, KAT5, ZSCAN22, FAM76B, AHR, BICD1, OLR1, SPP1, KLC2, NOB1, ZFP36L1, GIPC1, NUDT11, TRIM27, DKK2, HMGCS1, AMIGO2, LYSMD1, DCLK1, IER5, EGR1, ZNF780B,
AURKB, UCKL1, IFIT2, KMT2E, RBCK1, RIOK2, ASPHD2, MCPH1, TLE4, SLC39A1, AEBP2, RNMT, POM121C, MICB, FGF5, RAD23A, FRS3, HCFC1, LYSMD3, CCDC120, KRTAP1-1, ZNF574, ZNF732, NDUFA13, AP2A1,
KLHL9, CADM4, PHLPP1, PCDHGB5, TXNRD1, KLHL15, PTPRC, MAP3K6, ZNF189, HIVEP2, SC5D, CLK2, TNFRSF11B, FZR1, GPR85, CXXC1, SOX4, PAPPA, SLC35G2, RTKN, ZNF219, SLITRK5, MBIP, HLX, ARF1,
OSBPL5, CDIPT, TBCC, TRIB2, VMP1, ZNF716, MED15, STK36, CNRIP1, YIF1A, CNPPD1, HSPA1B, MAP3K12, RECQL4, MOK, KTI12, GAMT, RTL8A, NCAPH2, USP43, PLAUR, MYO1C, PALM2AKAP2, SESN2, SLITRK3,
TRIB3, RAD51D, DTX2, CEP85L, MTMR4, KBTBD2, TMEM147, CCDC9, RABEP2, DHX30, RANBP3, GALNT13, RRP12, DDIT4L, MBOAT7, FZD8, NRSN2, MAST2, WDR47, SMAP2, PLBD2, YPEL4, BCKDK, QSOX1, DBNL,
GBP5, SERPINH1, ZFX, SQLE, PHETA2, FICD, CHST14, TMEM200A, USP51, PPP1R12C, RAVER1, MUTYH, JOSD2, TET2, S1PR1, P4HB, CLSTN3, HEY1, SOCS2, AUTS2, MSMO1, TEP1, DLG4, EREG, RAB30,
ADRB2, ADAMTS10, CXCL12, FERMT2, TSPYL5, RPAP1, RGS5, ATP5F1D, SMIM29, GSTK1, ZNF275, OTUD1, DNM1, EXO5, TMEM100, PCDH9, MSANTD3, MAB21L1, SAMD1, DACT1, FBXL2, PARP8, NCLN, MVD, ZNF202,
CYBC1, BTBD3, ZNF324, ING3, NECTIN4, FAM111A, ZNF718, RUBCN, NT5C, IVNS1ABP, TRIM59, RNF25, CLIP3, PIK3CG, ZBTB41, ZNF221, CDH10, ING2, ZNF142, ATF3, IFNE, IL7R, LIN54, RGMB, MAN2B1,
SLC3A2, FRS2, ARID5B, PCGF2, F2RL2, UBA7, GLUL, ITPRIPL2, PLK2, RFX1, ZNF18, ZNF821, GET3, KDSR, TBPL1, VARS1, FASTKD4, NCDN, NFE2L2, ZNF697, MAST4, TCEAL7, ZBTB17, PIGQ, MBLAC2,
H1-2, CDC42EP2, IFNGR2, MAMSTR, PITX2, GAN, ADRA2A, PCOLCE, RBM15B, SPNS1, MUL1, LRCH4, DIPK2A, SART1, ZNF623, BTG2, BBS12, COL5A3, RRAD, TUT1, FAP, PIP4P2, KLF6, ARL5B, PTX3,
ZNF284, CYP4F11, KATNB1, ACSF3, ACBD4, RABGGTA, STARD4, MCL1, KCNJ2, BMP4, MPP3, ELL2, PTPN12, SLC38A2, ZNF347, CENPC, GRPR, ZNF566, CWC22, FANCM, KLHL28, LURAP1L, DMTF1, MED17, CEP295,
ZNF99, ZNF593, MEGF8, STARD13, LCA5, NDEL1, ZSCAN26, GSK3A, RHOBTB1, TAGLN3, PEX16, ARSJ, MICA, TBCCD1, SUCO, GADD45GIP1, LMNA, RHBDD3, ZNF217, SERTAD3, MED12L, RPS6KA4, TRIM45, AP5B1, DOK1,
PLAG1, STK17B, ABHD11, ZNF691, CYC1, CYP4F12, FOXD1, SCAMP2, ZNF728, SLIT3, NTF4, PABPC1L, WHR1, PTBP1, CXCL3, CCS, MAP3K1, CDK16, WDR81, TWIST1, ABCA7, ABHD10, IFRD1, SLX4, TCF25,
RHOBTB2, CCDC121, TRIB1, GMNC, ZBTB12, RBM14, SLC52A2, PCDH10, DUSP14, KCNN2, FBXO46, ARMCX2, ZNF324B, FMN2, RUNX1T1, TM4SF1, WDFY2, SYNC, ERF, TMEM47, TMEM214, ZNF48, SNX18, HTR1B, AP5S1,
HOXA1, LAMTOR2, TNFAIP8, MAP1A, BCAP31, CNPY3, ZFPL1, PDE4B, BCAR3, DHRS2, TTC39B, VGLL4, ABCC9, ZIC1, LEMD3, FBXL12, PREX1, ZMYM3, ZNF483, ZNF865, CTH, GGT7, B3GALT6, CTAGE9, TMEM41A,
LAYN, SLC25A38, TNFRSF21, DNAJB9, MSL2, PWP2, RNF41, ZNF281, NLRP10, MED16, APLP1, ID1, TNFSF4, CCDC117, CTAGE15, ZNF513, ZNF205, PIP4P1, QRFPR, KRTAP1-5, RARG, RNF187, SARS2, RNF111, IL6,
QTRT1, ALDOA, IRS1, RAB9A, PACS1, ARHGAP29, EIF4EBP1, CNOT3, TEX264, ADAMTS6, ZNF419, CC2D1B, FASTK, BTG1, FZD4, MIA2, OCLN, TSHZ3, PGM2L1, RIN2, TSC22D1, GABBR1, WDR62, ARL4D, GTF2E1,
ZNF773, ANKRD37, ING1, POFUT4, CLDN12, SMARCD1, TTPAL, TEAD4, TGFBI, CTAGE4, TARBP2, COPS7A, TREX1, ATXN2, NLRC5, RNF144B, N4BP1, ZDHHC16, REL, SLC52A1, COPE, MEX3C, APRT, ASPSCR1, EXO1,
PUF60, ZSWIM4, DAPK3, RRP7A, ZNF679, SMTN, NCOA7, PGBD2, ADAMTS5, KDR, OSR1, RIPK2, DCP2, FBXO30, HPS6, ZNF90, MIMS1, ZBTB34, KITLG, CPSF1, PFAS, NOCT, TMEM170B, LZTR1, NLE1,
HERPUD1, DKK1, RNF123, HROB, MIS12, ELK1, DZIP1L, UTP25, CRAT, PPIL2, TGFBR2, ALX1, ZC3H4, ZNF579, PLEKHM2, ZNF707, IRAK2, SLC35A2, SERPINB8, ACTR1B, CITED2, ZNF260, NRBF2, RUNX1, FGF20,
RABAC1, PCDHGA10, FAM171B, ZNF780A, SHISA3, NFKB1, CERCAM, NR2F1, UBE2M, ACOT7, MAB21L2, OGDH, STAT2, MKX, KLF14, EPN1, ZNF726, ABL2, NME4, LCMT2, PATZ1, ADAMTSL1, PDCD1LG2, ACD, ANKRD50,
FAM117A, CUL7, TGFB2, MAPK12, RSRC2, SHARPIN, STX3, PIGT, MBD3, BBC3, FKRP, SMARCB1, PHF13, PEX5, HSF2, CHD1, ACTG2, SACK1H, RTN1, PUM3, GRIN2D, NUDT22, TRIM38, DPP3, VWA5A,
DHRS13, SZT2, INAFM1, MTG1, AP2A2, ARMC6, CLDN1, TLCD5, TMEM222, ZNF784, NECTIN3, SH3RF1, HTRA2, E2F4, FBXO5, CTBP1, ID4, SCYL3, PLTP, RNF145, SLC2A14, SPRED3, PGLS, FNIP2, SNX16,
FANCF, ZFP30, ZNF365, HMGA2, MYCT1, FAM193B, PIK3CD, SLC35A4, MVK, ZNFX1, ZNF45, EFEMP2, PURG, NAT10, ZNF880, ZBTB45, NRDE2, FZD1, NDUFA11, ZFP41, ZNF506, TSC22D2, CC2D1A, SPINDOC, RAB23,
CD274, ZNF654, MICU3, FBXL19, WDR37, ZNF184, NFKBIZ, RTL5, TRNP1, TP53INP1, ZBTB18, RNASEH2C, BCS1L, ABCC10, TMCC2, SYDE2, KCNJ8, HIRIP3, MAN1B1, MMP3, KIFC3, HAND2, DDX39A, CBR3, C2CD2L,
YDJC, B4GALT2, TBC1D22B, PRR22, TRIM56, ZNF208, KCNE4, E2F7, HSPA1A, HIVEP1, MCRS1, COASY, TENT5A, BET1L, LSM10, SYVN1, HHIP, SLC22A17, NAA60, TMEM70, ZC3H10, CEMIP2, TFE3, IGSF8, G6PC3,
NFYA, VEGFC, ZNF213, PRKAR1B, PDE4D, ZBTB3, GLYCTK, IKZF2, BAMBI, USP42, ZNF384, NAB1, SLITRK1, DSE, SIRT6, CDK10, TAF6, KRT33A, AAMP, ZNF112, GPR87, DLC1, KXD1, CCDC112, CCN2,
ALS2, ZBTB8B, MTAP, CCDC137, REXO1, HHEX, SMG9, CILK1, LIG4, PYCR3, INTS5, NADK, AGTR1, H2BC11, KAT8, EMP3, SESN1, TNC, ZYX, POSTN, IL18, MGA, INO80E, PLCXD2, CREB1,
ARR3, ZNF445, EIF3G, ATP13A1, MLX, CHIC2, SF3A2, TSPO, GGA1, ARHGAP31, ASXL1, DRG2, PNRC1, TRAPPC14, TMEM217B, SALL2, GPANK1, FBXL5, EFNB2, AAAS, PRPF40B, PPP1R35, NAGK, COMT, GDF6,
KBTBD7, CCDC71L, FAAP100, SASH1, JUN, PPP1R15A, LDOC1, TYSND1, SNAPC1, EDA2R, MGRN1, WDR89, DUSP4, CEP170, FLRT3, HDAC5, ZBTB22, WWP2, MED22, ASTE1, DCAF15, ERCC2, FAS, ZEB1, ARMCX5,
BATF3, RBM10, ATF5, STX6, CD320, POLR3H, ZNF235, ALG12, SSR4, AGRN, TRIM41, ACAD9, LMF2, ZNF562, PBX2, GBP2, ZNF668, JRKL, INSIG1, PIK3R1, ZNF322, NME1-NME2, NRM, JMJD4, PRDM4,
TFAP4, CDKN1A, CDR2, AREG, GALK1, TFPI2, ELAC2, DGCR8, BACH1, EPC2, UBXN6, NDUFB7, GNE, SERTAD1, ADPRS, TSPAN4, IGFBP3, PIAS4, TRIM39, STX4, PLEKHM1, EDN1, GCLC, CNKSR3, DNM3,
PTGER4, ZNF526, SETD1A, LRATD2, PLPP6, DRAM1, HEATR6, KBTBD8, SLFN13, GPX1, GADD45A, RRP1, GRAMD2B, BDNF, NAPA, TNFSF9, ZKSCAN8, MEX3B, ARL14, RELB, PCDHGB8P, DDX59, TENT5B, LUZP1, LIMK2,
BCL7B, HBEGF, BAZ2A, HIPK3, INHBA, MEST, CAD, ZNF117, DYRK1B, IL33R, ADORA2B, CCND3, KAT7, CYREN, TOR3A, PALB2, POLM, PABIR1, ADAMTS1, CTAGE1, ORAI2, CXCL1, CDKN2B, PAPOLG, CDKL5,
DCAF17, RTL8B, WDCP, AP1G2, CHPF2, SCAF1, ANKRD34A, ZFTA, MSANTD4, NPRL3, MAP1S, GOPC, MYORG, ATF6B, CLDN14, FAM53C, LIMD2, KIFC1, DDX20, PTPN21, TUFT1, B4GALT7, TMEM217, ZFHX4, MVP,
POLR1H, GYS1, CLDN11, APBA3, RHBDD2, MYLIP, PTOV1, SP4, VKORC1, CNN1, ASL, YIPF2, TGFB1, AMER1, PLEKHJ1, TCP11L1, KLF2, NMD3, MYO19, TOPORS, NPAT, KDM6A, PEX12, RESF1, PYCR2,
HDAC7, NUDT10, AKIRIN1, SRA1, RRP8, AGFG2, FGF2, LMO4, MRPL53, CDK6, RBM19, AGBL3, KRTAP1-3, ZNF236, IRF2BP1, ETAA1, RPTOR, NME2, TAF1A, PHLDA1, ZFYVE27, RUSF1, CES3, TMCC1, DDX31,
SRCAP, LPCAT4, DNAJB12, CEP152, ATP10A, AEBP1, MC4R, OXTR, MECOM, CCDC106, PHF3, MOGS, CXCL2, MYBBP1A, LRP1, IL15, POLR3D, RRP7BP, DDX28, RASSF9, PHF12, MON1B, PEG10, LRRTM2, DNAH3,
TFAP2A, LRRC8C, ADNP2, AKIP1, CTAGE8, SLC38A7, DVL2, TAOK2, GHDC, TXNRD2, VIT, SCAMP3, SLC25A11, ZNF641, MRPL23, NAT14, TIMM17B, TIGD2, PTPN23, ZNF486, RAB33B, OSGIN2, ZNF518B, ZBTB2, MRPL41,
EMC10, ZNF266, POM121, TLN1, TMEM177, UBXN11, SCUBE3, FILIP1L, ARAP1, KIRREL1, ANTXR2, EHD3, PHF1, ZNF582, DHX34, TNF, LIX1L, TLR4, SMAD1, ZNF136, ENC1, PRRG1, PCDHGB7, TMEM134, LPIN2,
B3GALNT2, CABYR, RSBN1, DIO2, FZD7, TXNIP, RNF122, ELOVL4, CSNK2B, NDUFB11, NOC4L, TMEM60, TAGLN, PRR12, RPRD2, USP19, PTCH1, TMCO6, RAB11B, PELI3, AMPD2, TEDC1, THAP1, CIC, ECSIT,
MAP2K3, MMS19, SPICE1, TMEFF2, PANK1, THOC5, TBC1D10B, ELOVL1, TRO, MAZ, ITPA, GTPBP2, ZSCAN25, ERBB3, IL1B, GANAB, RSF1, H2BC13, FHIP1B, ARRDC4, FADD, PLEKHG4, CENPO, CNTROB, PAK3,
SGSM3, TRIM21, RBM14-RBM4, TMEM101, FIZ1, DCLRE1B, FRMD4B, IRGM, SLC39A8, ZNF516, TRAF7, PCSK9, LONP1, ZBTB14, SGSM2, NDUFA3, URB1, SLC2A3, ARPC4, NAP1L5, KLF5, ALDH16A1, SLC19A2, GLMP, IKBKE,
RNF38, UCP2, ZNF335, ESR1, NAGPA, PYCR1, ZNF722, TSPYL2, TGIF1, ZKSCAN7, SLC43A3, CCDC71, GBP1, MTX1, APEX2, TNFSF18, TRAM1L1, TSLP, USP21, ADAMTS7, PPM1D, MYOCD, GDF15, TBC1D17, ZNF583,
MOV10, POLL, DEPDC7, ZNF708, RPL8, GNAI1, LYPLA2, FOS, CENPL, USP27X, TRAPPC5, ZNF687, ZNF280B, CLPB, NAP1L3, ESM1, DENND4B, CEP164, ZXDB, GMPPB, PCDHGA9, MEN1, DCBLD1, CIAO3, SAV1,
PPP1R15B, HECTD3, ARHGEF40, ANKS3, RELL2, FIGN, NDUFAF3, TRIR, SLC60A2, FZD2, USF3, NUAK2, TBX18, PRDM8, PELP1, SHKBP1, ZNF646, COL3A1, SYMPK, RASA1, MUS81, PRAG1, MCM9, SLFN11, YARS2,
BAX, TTI2, U2AF2, ZXDA, FAM131A, TBCB, ZNF438, SH2B1, PRR15, ZFHX2, PRR14L, SLITRK6, COL5A1, SIPA1L3, SLC67A2, TGFB1I1, P2RX4, MRTFA, NR2C2AP, DAB2, RCN3, ZNF791, FLRT2, SLC38A10, ATF7IP,
PAGR1, SERTAD4, ANXA1, SERPINB2, GLCCI1, CAMK1, CNTNAP1, RFX7, NFXL1, RAPGEF2, TMEM141, SAMTOR, P3H3, XPC, WRAP53, DAGLB, CHAMP1, HNRNPDL, DYRK2, SLC12A4, CPSF4, STIM2, LDLR, ZEB2, TOMM40,
GCNT1, DDX54, CHD4, SIGMAR1, NR4A2, PLPP3, ZNF490, GALE, XDH, SETMAR, FOXJ2, MIIP, ZFP28, KRTAP1-4, ATXN7L2, NOG, HOMER1, RNF169, CARMIL2, CCN1, CENPM, ZNF420, RBMX, RNH1, LTBP4,
SPRN, HOXC6, PRSS35, LIPT2, UBXN1, CREBZF, CAVIN3, C1GALT1, NR1H2, ITGA5, MAEA, REST, NR2F2, CPEB2, SIM1, EML2
